Organism: Mus musculus
Source: Enrichr library Allen Brain Atlas
Set type: genes expressed above or below the brain average in a brain structure
Resource: http://www.brain-map.org/

Up-regulated or higher (301):
Emilin3, Card9, Smpdl3a, C9ORF85, Slc22a13, Tnni3, Cyth2, Gabra6, Dcaf4, Gpr37, Nlrc4, Immp2l, C2cd2, Fan1, KIAA1324L, Zdhhc12, Dnajc5b, Ankrd28, Atp1b4, Serpina11, Traip, Psma8, Hcrtr2, ZNF438, Tshz2,
Krt40, Emd, Bap1, Prss37, Polm, Cstb, Nhlrc2, Sox13, Rida, Ncoa4, Pdgfrl, Bivm, Zc3h12c, Antkmt, Frrs1, C12ORF65, Fam124b, Psen1, Ctrl, Aurka, Ninl, Taf13, Grem2, Myh7, Eif4a3,
Gpr45, Dennd3, Or4q3, Mepe, Crygd, Galnt1, Clec4d, Fggy, Camsap3, Phospho2, Folr2, Shox2, Bend3, Ppox, Zcwpw1, Trip11, Veph1, Nudt15, C2ORF72, Tbx21, Tmco1, Ovca2, Awat1, Apcs, Mfsd12,
Aurkb, Minpp1, Gmps, Cd83, Dtd1, Tbc1d2b, M6pr, Adamts10, Slc16a4, Mrps11, Fut4, TAS2R4, Depdc7, Agr3, Wt1, Cblc, Traf3, Shd, Nfam1, Dnlz, Nodal, Eif5, Dnase1, Ccr4, Hpx,
Fgf15, Alpk2, Olig3, Rgs2, Lrp2bp, Galr2, Aldoc, TTC30A, Ubqln3, Mbtps2, Armcx5, Manea, Wwp2, Slc36a4, Thumpd2, Mybphl, Nt5c, Spryd4, Rag2, Dydc2, Ptger1, Ermp1, Sgpp1, Bcl10, Artn,
Zc3h6, Tspan32, Utp15, Pilrb1, Ube2v2, Pkmyt1, CHST6, Trim55, Ctrc, Pcdhga2, Zscan29, Nme5, Mcf2, Tm7sf2, Inhbe, Mast4, Wnt2b, Atp9b, Fbxw8, Ptpn18, Timcc, Slc25a31, Plac8, Tshb, Leprot,
Mpzl2, Acot8, Cdkn2b, Aicda, Lrsam1, Igf1, Chsy1, Ccdc61, Agbl2, Parp12, Snx6, Kcnj16, Mcm3, Slc4a8, Fbxl7, Naa50, Rfx6, Ckap2l, Gja8, LOC101928991, Angptl1, Iho1, Hlx, Dennd2c, Ppip5k2,
Samm50, Zfp2, Nup210, Med8, Lrrc8a, Exog, Lrriq4, Rel, Rhag, Tfpi, Otos, C17ORF98, Cop1, Cdhr3, Nedd1, Gfi1b, Capza3, Padi1, Lad1, Msto1, Edem1, Klhl15, Edil3, Or2b11, Scnn1g,
Sfrp4, Zfx, Clic5, Or10j5, Galntl5, Otx1, Dmbx1, Taf7l, Pla2g6, Alx1, Adamtsl2, Epcam, Dap, Sord, Gfral, Kif13b, Avl9, Wwox, Plekhm1, C4ORF22, Gtse1, Or13a1, Ofd1, Snrpd3, Acbd3,
Dsc2, Or52d1, Esyt1, Agpat3, Btd, Qprt, Cnmd, Tmprss7, Syt4, Vapb, Mill2, ERVFRD-1, Pdcl3, Apeh, C11ORF94, Tmem17, Smtnl2, Mkks, Aoc2, Ucn3, Bckdk, Baz2b, Thtpa, Snx5, Prr9,
Yipf2, Dbx2, Pon3, Pnpo, Tssc4, Pycr2, Pou2af3, Palb2, Lrrc27, Ankrd55, Prdm14, Frs3, Egf, Enkur, Ip6k3, Oasl2, Pyy, Pgrmc2, Srprb, Rasa2, Ppp1r14b, Lipa, Allc, Hmox1, Gngt1,
Xpnpep2, Tigd4, Pnma5, Ndufaf2, Tshr, Hps1, Yars1, Hoxb13, Elf4, Cxcr1, Kiss1, Yif1a, B3gnt8, Nsun6, Fabp5, Vpreb3, Fam170a, Zfp3, Xcl1, Cacng1, Snrpd2, Hmgb4, Mpp4, Jkamp, Abcc2,
TAS2R7

Down-regulated or lower (300):
Ablim3, Ace2, Acvr2b, Agbl5, Agpat1, Agrp, AKR1C4, Alkbh1, Ankrd45, Ankrd7, Anpep, Araf, Arhgap45, Arhgdib, Arhgef26, Arl13b, Armc5, Armcx3, Atp4b, Barhl1, Bicdl2, C15ORF43, C16ORF46, C16ORF96, C17ORF53,
C1ORF111, C1ORF112, C1qa, C1rl, C2cd2l, C2ORF49, C2ORF80, C7ORF31, C9ORF78, Camk2a, Casz1, Ccdc17, Ccdc57, Ccdc60, Ccdc68, Ccdc82, Ccl1, Ccnb3, Ccnl2, Cdhr5, Cdkl3, Cdx1, Celf2, Celf3, Cenpc1,
Cenpe, Cenph, Chrng, Chtf8, Cib4, Cidea, Cln6, Col7a1, Cox7a1, Cpt1b, Cpxm2, Creb3l4, Cryz, Csf3, Csn3, Cspg4, Ctxn1, CXORF57, Cybrd1, Dab2, Dapl1, DAZ2, Dbf4, Dchs1, Dclre1a,
Dclre1b, Ddx18, Ddx46, Dlgap5, Dmrt1, Dnai2, Dnajb5, Dnajc19, Doc2b, DYNLT1, Ednrb, Eef2kmt, Egr1, Emilin1, Eng, Epc2, Epha2, Erbin, Erlin2, Eya1, Faim, Fam133b, Fam32a, Fbxl14, Fbxl20,
Fbxo30, Fbxo43, Fbxw4, Fcmr, Fcna, Fgfbp1, Flt3l, Fmod, Fndc3b, Foxs1, Frat2, FUT10, Gal3st3, Gapdhs, Galt, Gja4, Glra3, Gpc3, Gpr156, Gpr39, Grap, Guca2b, Hdx, Hltf, Hs2st1,
Hs3st3a1, Hsd11b2, Icam4, Ifrd1, Igfbp5, Igsf6, Igsf9, Il17f, Il18, Il23a, Itgal, Itm2a, Itpka, Kcnip3, Kctd13, Kif11, Klhl31, Klhl6, Lamc3, Ldhc, Lgals3, Lrrc66, Lsm11, Lyl1, Map3k14,
Map3k5, Mapk7, Marchf1, Mboat2, Mc2r, Mertk, Mgst1, Mmd, Mmrn1, Morn4, Moxd1, Mpig6b, Mpp3, Mpv17l2, Mrc1, Mrpl14, Mtfr1, Mynn, Myom1, Narf, Nat14, Nckap1l, Ndc80, Nek11, Neurod2,
Ninj2, Nnat, Nop16, Npl, Ocel1, Or1l8, Or52h1, Or9a2, P4ha3, Paqr3, Pax6, Pcdh8, Pck2, Pdlim4, Pdlim5, Pdxp, Pdyn, Pfkfb4, Pgpep1, Piga, Pik3r6, Pirb, Pla2g2f, Plek, Plxnb2,
Polr2d, Polr3f, Pou1f1, Ppp1r3c, Prkca, Prkcq, Prkd1, Pros1, Ptchd3, Qrfpr, Rac3, Rangrf, Rapgefl1, Rasl11b, Rassf10, Raver2, Rc3h1, Rfx4, Rgs9, Rims4, Rpl37, Rsl24d1, Rsph14, Rtbdn, Rxfp2,
S100a8, Sack1a, Saxo2, Scn3a, Sdc3, Sdhaf4, Sec22a, Septin12, Slc12a9, Slc25a38, Slc25a41, Slc2a9, Slc38a11, Slc3a1, Slc4a1ap, Slc52a2, Slc7a11, Smoc1, Sorcs2, Sox30, Spag16, Spag8, Spin4, Spint2, Srsf9,
St8sia2, Stk32b, Stx11, Stxbp2, Sugp2, Sult1b1, Synpr, Sys1, Taf8, Tbx19, Tcea1, Tes, Tesk2, Tex101, Thbs1, Thbs2, Them5, Tmem179b, Tmem196, Tmem213, Tmie, Tnfrsf13c, TPD52L3, Tram1, Trim17,
Trim60, Troap, Trp53i11, Trpa1, Tsnaxip1, Ttyh1, Twsg1, Txndc12, U2af2, Unc13b, Usp30, Usp51, Utp23, Vegfc, Wdpcp, Wfdc9, Wipi1, Xrcc1, Zc3h12d, Zcchc24, Zfp14, Zfp335, Zgpat, Zic4, ZNF777

Set: r6 part of gigantocellular reticular area
